ELF2 (E74 like ETS transcription factor 2)
Homo sapiens, ChEA3 tissue library, other lower GI

Content: genes co-expressed with the factor in samples of this tissue

Co-expressed genes (300):
BRWD1, ATAD2B, ZBTB37, SMCHD1, PPIP5K2, ZNF451, TET2, DCP2, STAG1, RICTOR, ZNF148, RP11-536C10.3, ZNF484, ZNF644, RC3H1, RALGAPA1, CHD1, ZNF207, ZNF638, FBXL4, RIF1, NPAT, PTPN4, MAB21L3, PCM1,
ZNF280D, USP37, SNX13, TAS2R64P, VPS8, UBR3, PIK3C3, CPLANE1, ATM, MGA, HECTD1, TBL1XR1, MLH3, HACE1, ZSCAN30, MON2, TOGARAM1, MED13, PTBP2, ZNF780A, CLASP2, PHC3, UNC80, AC092881.1, RO60,
CRYBG3, SMAD2, DMXL1, RAPGEF6, ZZZ3, BLTP1, TAS2R19, ZBED6, PPM1D, ZNF678, RANBP2, CLOCK, CYB5R4, ZMYM2, TAS2R30, RLF, DYNC2H1, USP15, ATF7IP, AL023806.1, USP45, ARFGEF1, AC073052.1, ARID2, ERCC6L2,
TAS2R15P, KCNV1, MKLN1, PHIP, ANKAR, PRDM5, ZC3H11D, NIPBL, LNPEP, PGBD2, CLN5, DICER1, ZNF776, JMJD1C, RB1CC1, N4BP2L2, SFT2D2, SHPRH, ZNF292, ZNF91, SRD5A1, PIAS2, STAG2, ZNF43, TPR,
TAS2R31, DIS3, EVI5, NHLRC2, ARHGAP5, C9orf72, USP34, RLIM, SCAF11, MARCHF7, RELCH, PHF3, MRPS30, ZNF480, LTN1, OTULIN, RP11-749H20.3, ZNF254, HERC4, AQR, SP3, MATR3, PIK3CA, ZNF594, CRBN,
UBR5, TRAPPC3L, ZDHHC15, TRIP11, KIAA0825, TRPM7, TPP2, SETX, HBS1L, SKIC3, RGPD6, ZNF441, FER, FNTA, ZNF407, ARHGAP15, VPS13C, LIN7C, LRP6, DELEC1, PHF20L1, RNF138, ZFYVE16, USP33, EFCAB13,
CCNH, IPO11, ZNF37A, STK3, POU2F1, AGTPBP1, TECRL, RASA2, CAPN7, NAA25, N4BP2, CEP192, MIB1, PLEKHA3, XRCC2, BMPR1A, ZDHHC21, DDHD1, TRMT11, TRIM33, MYO9A, TAS2R50, UBR1, SMG1P3, GPBP1,
ZNF780B, AC000367.1, WDR41, CFAP69, SSBP2, RNGTT, INTS6, EPC2, REST, RPAP2, PUS7L, UGGT2, PTAR1, RP11-277I20.2, WASHC4, ZYG11B, ANGEL2, CEP85L, FBXO38, ICE2, UBE3A, ZNF121, DZIP3, KYNU, NCBP1,
SBNO1, RNF169, ALPK1, LINC02898, ACAP2, ERCC6, MBD5, CEP68, ZMYM1, FANCM, DOP1A, SMAD4, AC023271.1, ARL5A, CNOT6L, VCPIP1, RTTN, XPO4, SPG11, INTU, ZNF17, DDX18P5, RP11-437B10.1, BRAF, RP11-631M21.7,
ATR, CHML, SHOC1, RBM12B, KIF2A, ZNF782, ZFX, MARCHF1, PIK3C2A, ZNF654, MCM9, HNRNPLL, GDAP2, DENND4C, BRWD3, AP002962.1, NOPCHAP1, DYRK1A, KLHL11, APPL1, AKAP11, RP11-274J7.3, KLHL24, ALG10B, DENND4A,
ZNF124, ATRX, WFDC11, SPRED1, ZBTB44, PDS5A, TPH2, TPRXL, UBA6, BIRC6, TASOR, AP3B1, ZNF24, POFUT3, ASH1L, REL, RUFY2, ARHGEF12, TENT2, OR11A1, GADL1, ZNF518B, PIBF1, CCDC169, NF1,
CCDC88A, HTRA4, ZBTB41, CCDC125, TRIM23, FCRL5, ZNF568, HELZ, RP11-157K17.5, RASA1, ATP7A, FGD6, ZNF736, GGNBP1, CYP46A1, TEX35, ASB4, SP4, MORC3, PPP6R3, ZFAND4, MSH6, COP1, ZNF510, MAP3K1
